RAD50 (Homo sapiens): relations recorded in curated interaction databases

RAD50 interacts with ACADL (IntAct/BioGRID) [PMID 30021884]; ACTB (BioGRID) [PMID 35831314]; ADARB1 (BioGRID) [PMID 32433965]; AIM2 (IntAct/BioGRID) [PMID 25665578]; AMZ1 (BioGRID) [PMID 33961781]; ANP32E (IntAct) [PMID 24463511]; APEX1 (IntAct) [PMID 20808282]; AR (BioGRID) [PMID 35785414]; ASH2L (IntAct) [PMID 17500065]; ASTN2 (BioGRID) [PMID 33961781]; ATF2 (BIND) [PMID 15546613]; ATG14 (IntAct/BioGRID) [PMID 28514442, 33961781]; ATM (BioGRID/HPRD) [PMID 10783165, 11877377, 12607005]; ATRIP (BioGRID) [PMID 24990965]; ATRX (IntAct/BioGRID) [PMID 23329831, 24651726]; ATXN7L1 (BioGRID) [PMID 33961781]; AURKB (IntAct/BioGRID) [PMID 32707033]; BAP1 (BioGRID) [PMID 35446349]; BARD1 (BioGRID) [PMID 16391231]; BICD1 (BioGRID) [PMID 28718761]; BIRC3 (BioGRID) [PMID 30948266]; BLM (BioGRID/HPRD) [PMID 10783165, 11877377, 25084169, 29523790, 35831314]; BMP1 (IntAct/BioGRID) [PMID 28514442, 33961781]; BOP1 (BioGRID) [PMID 35271311]; BRAF (BioGRID) [PMID 27034005].
RAD50 interacts with BRCA1 (BIND/IntAct/BioGRID/HPRD) [PMID 10426999, 10783165, 11504724, 11877377, 12124328, 16260778 and 6 more]; BRCA2 (BioGRID) [PMID 20010693]; BRD1 (IntAct/BioGRID) [PMID 24981860]; BRD4 (BioGRID) [PMID 31239290, 32416067]; BRIP1 (BioGRID) [PMID 23530059]; BRPF3 (BioGRID) [PMID 31753913]; BTF3 (BioGRID) [PMID 33644029]; C9orf78 (BioGRID) [PMID 35241646]; CAPZA1 (BioGRID) [PMID 35831314]; CAPZB (BioGRID) [PMID 35831314]; CARM1 (BioGRID) [PMID 35831314]; CCDC150 (IntAct/BioGRID) [PMID 27173435]; CCNF (BioGRID) [PMID 36114006]; CCNK (IntAct/BioGRID) [PMID 30021884]; CCT3 (BioGRID) [PMID 35831314]; CCT5 (BioGRID) [PMID 35831314]; CCT6A (BioGRID) [PMID 35831314]; CCT7 (BioGRID) [PMID 35831314]; CCT8 (BioGRID) [PMID 35831314]; CCT8L2 (BioGRID) [PMID 33961781]; CD6 (BioGRID) [PMID 33961781]; CDC34 (BioGRID) [PMID 29564676]; CDC5L (IntAct/BioGRID) [PMID 20467437]; CDC6 (BIND) [PMID 16109380]; CDK11A (BioGRID) [PMID 36736316].
RAD50 interacts with CDK11B (BioGRID) [PMID 36736316]; CDK2 (BioGRID) [PMID 22231403]; CDK20 (BioGRID) [PMID 33961781]; CDK5RAP2 (IntAct) [PMID 35709258]; CELA2B (IntAct/BioGRID) [PMID 26186194, 28514442, 33961781]; CEP128 (IntAct/BioGRID) [PMID 26638075]; CEP43 (IntAct/BioGRID) [PMID 26496610, 26638075, 33961781]; CFAP161 (IntAct/BioGRID) [PMID 27173435, 33961781]; CFTR (IntAct) [PMID 36012204]; CHAMP1 (BioGRID) [PMID 26344197]; CHCHD4 (BioGRID) [PMID 33961781]; CHEK2 (IntAct/BioGRID) [PMID 17525332]; CIC (IntAct/BioGRID) [PMID 29844126, 30021884]; CLPP (BioGRID) [PMID 32628020]; COLGALT1 (BioGRID) [PMID 35831314]; COP1 (BioGRID) [PMID 37689310]; CREBBP (BioGRID) [PMID 32238831]; CRYBB3 (BioGRID) [PMID 33961781]; CSDE1 (BioGRID) [PMID 35831314]; CSK (BioGRID) [PMID 35271311]; CSNK2A1 (BIND) [PMID 15893730]; CSNK2B (BIND) [PMID 15893730]; CTDP1 (BIND) [PMID 15893730]; CTSC (BioGRID) [PMID 35831314]; CUL3 (BioGRID) [PMID 35563538].
RAD50 interacts with CUL7 (BioGRID) [PMID 24711643]; CYREN (BioGRID) [PMID 30017584]; D2HGDH (BioGRID) [PMID 33961781]; DAXX (IntAct) [PMID 24651726]; DCLRE1B (BioGRID) [PMID 18469862]; DCLRE1C (BioGRID/HPRD) [PMID 15456891, 31900314]; DCPS (BioGRID) [PMID 29478914]; DDR1 (BioGRID) [PMID 21398698]; DDX1 (BioGRID) [PMID 18710941]; DDX5 (BioGRID) [PMID 35831314]; DHFR (BioGRID) [PMID 33961781]; DLST (IntAct/BioGRID) [PMID 29128334]; DNAI2 (BioGRID) [PMID 33961781]; DR1 (BIND) [PMID 15893730]; DRAP1 (BIND) [PMID 15893730]; DTX3 (BioGRID) [PMID 33961781]; DUSP10 (BioGRID) [PMID 28675297]; DUSP23 (BioGRID) [PMID 27432908]; DUSP28 (BioGRID) [PMID 27432908]; DYNC1H1 (BioGRID) [PMID 35831314]; DYNC1I1 (BioGRID) [PMID 28718761]; DYNC1LI1 (BioGRID) [PMID 35831314]; DYNLL1 (BioGRID) [PMID 30464262]; DYNLT1 (BioGRID) [PMID 28718761]; E2F1 (BIND) [PMID 15706352].
RAD50 interacts with E2F2 (BIND) [PMID 15706352]; E2F3 (BIND) [PMID 15706352]; E2F4 (BIND/BioGRID) [PMID 11799067, 15525513, 15706352, 15782160, 35253629]; EED (BioGRID) [PMID 24457600]; EEF1A1 (IntAct) [PMID 20808282]; EEF1AKMT3 (BioGRID) [PMID 33961781]; EEF2 (IntAct) [PMID 20808282]; EFTUD2 (BioGRID) [PMID 28515276]; EGLN3 (BioGRID) [PMID 26972000]; EHBP1L1 (BioGRID) [PMID 35831314]; EIF4B (BioGRID) [PMID 35831314]; ELOB (BioGRID) [PMID 35831314]; EP300 (IntAct/BioGRID/HPRD) [PMID 16051665, 20808282]; EPN2 (BioGRID) [PMID 35271311]; ERCC3 (BIND) [PMID 15893730]; ERCC6 (BioGRID) [PMID 31501894]; ESR1 (BioGRID) [PMID 26487511]; ESR2 (BioGRID) [PMID 29509190]; ESRRG (BioGRID) [PMID 33961781]; EZH2 (BioGRID) [PMID 27634302]; FAM219A (IntAct/BioGRID) [PMID 26186194, 28514442, 33961781]; FANCD2 (IntAct/BioGRID/HPRD) [PMID 12607005, 19609304, 31180492, 35831314]; FBXO6 (BioGRID) [PMID 22268729]; FBXW7 (BioGRID) [PMID 33658012]; FNBP1 (BioGRID) [PMID 35271311].
RAD50 interacts with FOXL1 (IntAct/BioGRID) [PMID 25609649]; FOXM1 (BIND) [PMID 15654331]; GABARAP (BioGRID) [PMID 35831314]; GATA3 (IntAct/BioGRID) [PMID 35140242]; GATA4 (BioGRID) [PMID 35182466]; GEMIN2 (BioGRID) [PMID 20403813]; GFRA1 (BioGRID) [PMID 35831314]; GLDC (BioGRID) [PMID 34244482]; GLI1 (IntAct/BioGRID) [PMID 25609649]; GNG8 (BioGRID) [PMID 33961781]; GRB2 (BioGRID) [PMID 34348893]; GTF2F1 (BIND) [PMID 15893730]; GTF2I (BioGRID) [PMID 35831314]; H1-2 (BioGRID) [PMID 29844578]; H2AX (IntAct/DIP/BioGRID) [PMID 10959836, 15201865, 16377563, 18583988, 19234442, 31501894]; H2BC21 (BioGRID) [PMID 35271311]; H3-4 (BioGRID) [PMID 25823024]; H3C1 (IntAct/BioGRID) [PMID 26527279, 29568061]; H3C10 (IntAct/BioGRID) [PMID 26527279, 29568061]; H3C11 (IntAct/BioGRID) [PMID 26527279, 29568061]; H3C12 (IntAct/BioGRID) [PMID 26527279, 29568061]; H3C2 (IntAct/BioGRID) [PMID 26527279, 29568061]; H3C3 (IntAct/BioGRID) [PMID 26527279, 29568061]; H3C4 (IntAct/BioGRID) [PMID 26527279, 29568061]; H3C6 (IntAct/BioGRID) [PMID 26527279, 29568061].
RAD50 interacts with H3C7 (IntAct/BioGRID) [PMID 26527279, 29568061]; H3C8 (IntAct/BioGRID) [PMID 26527279, 29568061]; H4C1 (BioGRID) [PMID 30804502]; H4C11 (BioGRID) [PMID 30804502]; H4C12 (BioGRID) [PMID 30804502]; H4C13 (BioGRID) [PMID 30804502]; H4C14 (BioGRID) [PMID 30804502]; H4C15 (BioGRID) [PMID 30804502]; H4C16 (BioGRID) [PMID 30804502]; H4C2 (BioGRID) [PMID 30804502]; H4C3 (BioGRID) [PMID 30804502]; H4C4 (BioGRID) [PMID 30804502]; H4C5 (BioGRID) [PMID 30804502]; H4C6 (BioGRID) [PMID 30804502]; H4C8 (BioGRID) [PMID 30804502]; H4C9 (BioGRID) [PMID 30804502]; HDAC1 (BioGRID) [PMID 34709266]; HDAC5 (BioGRID) [PMID 21081666]; HDAC6 (BioGRID) [PMID 24882211]; HEATR6 (BioGRID) [PMID 35831314]; HMGB1 (IntAct/BioGRID) [PMID 29721183]; HMGN5 (BioGRID) [PMID 35271311]; HNF4A (BIND/IntAct/BioGRID) [PMID 14988562, 17353931, 35140242]; HNRNPA1 (BioGRID) [PMID 22446626]; HNRNPCL2 (BioGRID) [PMID 33961781].
RAD50 interacts with HNRNPR (IntAct/BioGRID) [PMID 20808282, 22939629]; HOOK1 (BioGRID) [PMID 28718761]; HOOK3 (BioGRID) [PMID 28718761]; HS1BP3 (IntAct/BioGRID) [PMID 28514442, 33961781]; HSF2 (IntAct/BioGRID) [PMID 26496610]; HSP90AA1 (BioGRID) [PMID 16982765]; HSPA1A (IntAct) [PMID 20808282]; HSPA1B (IntAct) [PMID 20808282]; HSPA4 (BioGRID) [PMID 35831314]; HSPA5 (IntAct/BioGRID) [PMID 30021884]; HSPA8 (BioGRID) [PMID 32687490]; HSPH1 (BioGRID) [PMID 35831314]; HTATIP2 (BioGRID) [PMID 35831314]; ILF2 (IntAct/BioGRID) [PMID 20808282]; ILF3 (IntAct/BioGRID) [PMID 20808282]; IMPDH2 (BioGRID) [PMID 35831314]; INSYN2A (IntAct/BioGRID) [PMID 28514442]; IPO5 (BioGRID) [PMID 35831314]; JUN (BIND/IntAct) [PMID 15546613, 25609649]; KAT2A (HPRD) [PMID 16260778]; KAT5 (BioGRID) [PMID 20070254]; KATNIP (IntAct) [PMID 26714646]; KDM1A (BioGRID) [PMID 34709266]; KDM5A (BIND) [PMID 15949438]; KIAA1549 (BioGRID) [PMID 27034005].
RAD50 interacts with KIF5B (BioGRID) [PMID 35831314]; KLC1 (BioGRID) [PMID 35831314]; KLHL34 (BioGRID) [PMID 33961781]; LARP1 (BioGRID) [PMID 35831314]; LIG4 (BioGRID) [PMID 35831314]; LIPA (BioGRID) [PMID 35831314]; LMNA (IntAct/BioGRID) [PMID 29568061]; LRRC39 (IntAct/BioGRID) [PMID 26186194, 28514442, 33961781]; LRRK2 (IntAct) [PMID 31046837]; MAF1 (IntAct/BioGRID) [PMID 26186194, 28514442]; MAP3K13 (IntAct/BioGRID) [PMID 32707033]; MAPK6 (IntAct/BioGRID) [PMID 26972000]; MATR3 (BioGRID) [PMID 29884807]; MAX (BIND) [PMID 12808131]; MCM2 (IntAct) [PMID 20808282]; MCM3 (IntAct/BioGRID) [PMID 20808282, 35831314]; MCM4 (IntAct) [PMID 20808282]; MCM5 (BIND/IntAct/BioGRID) [PMID 16109380, 20808282]; MCM6 (IntAct) [PMID 20808282]; MCM7 (IntAct) [PMID 20808282]; MCM8 (BioGRID) [PMID 26215093]; MCM9 (BioGRID) [PMID 26215093]; MCMBP (BioGRID) [PMID 35831314]; MDC1 (IntAct/DIP/BioGRID/HPRD) [PMID 12607003, 12607005, 14519663, 18583988, 19234442, 22833675 and 3 more]; MDM2 (BioGRID) [PMID 15734743].
RAD50 interacts with MDM4 (BioGRID) [PMID 24608433]; MDP1 (BioGRID) [PMID 28675297]; MECOM (BioGRID) [PMID 23858473]; MED23 (BIND/IntAct/BioGRID) [PMID 15893730, 25281560]; MINDY4 (BioGRID) [PMID 29795372]; MKNK1 (IntAct/BioGRID) [PMID 32707033]; MLH1 (BioGRID/HPRD) [PMID 10783165, 11877377, 35831314]; MOB2 (BioGRID) [PMID 37536630]; MOB4 (BioGRID) [PMID 37536630]; MORF4L1 (IntAct) [PMID 20808282]; MORF4L2 (IntAct) [PMID 20808282]; MRE11 (BIND/IntAct/DIP/BioGRID/HPRD) [PMID 8756642, 9590181, 9705271, 10508516, 10783165, 10888888 and 40 more]; MSH2 (BioGRID/HPRD) [PMID 10783165, 11877377, 16260778, 35831314]; MSH6 (BioGRID/HPRD) [PMID 10783165, 11877377, 16260778, 35831314]; MSN (BioGRID) [PMID 35831314]; MST1R (IntAct/BioGRID) [PMID 35384245]; MTMR6 (IntAct/BioGRID) [PMID 30021884]; MYC (BIND/IntAct/BioGRID) [PMID 12808131, 15944709, 21150319, 29467282, 36424410]; MYH10 (BioGRID) [PMID 35831314]; MYO1E (BioGRID) [PMID 35271311]; NAA40 (BioGRID) [PMID 33916271]; NABP2 (BioGRID) [PMID 21227926]; NBN (BIND/IntAct/DIP/BioGRID/HPRD) [PMID 9705271, 10783165, 10888888, 11062235, 11238951, 11877377 and 30 more]; NCK1 (BioGRID) [PMID 35271311]; NCL (BioGRID) [PMID 35831314].
RAD50 interacts with NCSTN (BioGRID) [PMID 22939629]; NDC80 (BioGRID) [PMID 34079125]; NECAP1 (BioGRID) [PMID 35271311]; NFATC2 (BioGRID) [PMID 27637333]; NFKB1 (IntAct) [PMID 25609649]; NLRP2 (BioGRID) [PMID 28345663]; NONO (BioGRID) [PMID 35831314]; NOP56 (BioGRID) [PMID 22939629]; NPM1 (BioGRID) [PMID 35831314]; NSUN5P1 (BioGRID) [PMID 33961781]; NTRK1 (BioGRID) [PMID 25921289]; NUDT21 (BioGRID) [PMID 35831314]; NUMA1 (BioGRID) [PMID 35271311]; OBSL1 (BioGRID) [PMID 24711643]; OFD1 (IntAct/BioGRID) [PMID 26638075]; OGA (BioGRID) [PMID 35831314]; ORC1 (BIND) [PMID 16109380]; ORC2 (BIND/IntAct) [PMID 16109380, 20808282]; ORC4 (BIND) [PMID 16109380]; OSBP (BioGRID) [PMID 35831314]; OTUB1 (BioGRID) [PMID 35831314]; PAN2 (BioGRID) [PMID 23398456]; PARP1 (BioGRID) [PMID 35013556, 35831314]; PASK (BioGRID) [PMID 24778252]; PAXIP1 (BioGRID) [PMID 17500065, 17925232, 35831314].
RAD50 interacts with PCNA (IntAct) [PMID 24651726]; PELI1 (BioGRID) [PMID 30952868]; PFN2 (BioGRID) [PMID 35831314]; PHF1 (BioGRID) [PMID 18385154]; PHF21A (BioGRID) [PMID 34709266]; PIH1D1 (BioGRID) [PMID 28515276]; PKD1L2 (BioGRID) [PMID 33961781]; PLEKHA4 (BioGRID) [PMID 31091453]; PLEKHF2 (BioGRID) [PMID 35831314]; POLR1E (BioGRID) [PMID 34079125]; POLR1G (BioGRID) [PMID 34079125]; POLR2A (BIND) [PMID 15899964]; POLR2C (BioGRID) [PMID 34079125]; POLR2D (BIND) [PMID 15893730]; POT1 (BioGRID) [PMID 35831314]; PPARG (BioGRID) [PMID 30699358]; PPIH (BioGRID) [PMID 35831314]; PPM1A (BioGRID) [PMID 35831314]; PPP1CA (BioGRID) [PMID 35831314]; PPP1CB (BioGRID) [PMID 35831314]; PPP1R10 (DIP) [PMID 19287395]; PPP1R7 (BioGRID) [PMID 35831314]; PREP (BioGRID) [PMID 35831314]; PRKDC (IntAct) [PMID 20808282]; PRKN (BioGRID) [PMID 35256949].
RAD50 interacts with PRMT1 (BioGRID) [PMID 34728620]; PSMD10 (BioGRID) [PMID 35831314]; PTCH1 (BioGRID) [PMID 26885983]; PTPN1 (BioGRID) [PMID 35831314]; PYHIN1 (IntAct/BioGRID) [PMID 25665578]; QKI (BioGRID) [PMID 33961781]; RAB39B (IntAct/BioGRID) [PMID 28514442, 33961781]; RAB43 (BioGRID) [PMID 33961781]; RABGAP1 (BioGRID) [PMID 35831314]; RAD17 (IntAct) [PMID 24534091]; RAD18 (BioGRID) [PMID 35459258]; RANBP2 (IntAct/BioGRID) [PMID 30021884]; RARA (BioGRID) [PMID 35831314]; RB1 (BIND) [PMID 15949438]; RBBP5 (IntAct) [PMID 17500065]; RBBP8 (IntAct/DIP/BioGRID) [PMID 16391231, 25558984, 27940552, 27940557, 31636387, 34921745]; RBL2 (BIND/BioGRID) [PMID 15525513, 15949438, 16600870]; RBMX (BioGRID) [PMID 35831314]; RCC2 (BioGRID) [PMID 35831314]; RCOR1 (BioGRID) [PMID 34709266]; RECQL4 (BioGRID) [PMID 29229926, 30594395]; RECQL5 (BioGRID) [PMID 19270065]; RFC1 (BioGRID/HPRD) [PMID 10783165, 11877377, 35831314]; RFC4 (BioGRID) [PMID 35831314]; RFXANK (BioGRID) [PMID 33961781].
RAD50 interacts with RGS20 (IntAct/BioGRID) [PMID 28514442, 33961781]; RHOBTB1 (BIND) [PMID 15949438]; RIGI (BioGRID) [PMID 32513696]; RINT1 (BioGRID/HPRD) [PMID 11096100, 16600870]; RNF126 (BioGRID) [PMID 26508657]; RNF146 (IntAct) [PMID 21799911]; RNF169 (BioGRID) [PMID 30104380]; RNF2 (BioGRID) [PMID 24457600]; RNF20 (BioGRID) [PMID 35831314]; RNF40 (BioGRID) [PMID 35831314]; RNF7 (BioGRID) [PMID 35831314]; RNF8 (BioGRID) [PMID 23115235]; RPA1 (BioGRID) [PMID 24332808]; RPA2 (BioGRID) [PMID 24332808]; RPA3 (BioGRID) [PMID 24332808]; RPAP3 (BioGRID) [PMID 35831314]; RPGRIP1L (IntAct/BioGRID) [PMID 26638075]; RPS20 (BioGRID) [PMID 35831314]; RPS6KB1 (BioGRID) [PMID 35831314]; RRM2B (IntAct/DIP) [PMID 19015526]; RUVBL1 (IntAct) [PMID 20808282]; RUVBL2 (IntAct) [PMID 20808282]; SCARB2 (IntAct/BioGRID) [PMID 30833792]; SCARNA22 (BioGRID) [PMID 22751105]; SEC23IP (BioGRID) [PMID 35831314].
RAD50 interacts with SIRT1 (IntAct) [PMID 17612497]; SIRT6 (BioGRID) [PMID 24169447]; SIRT7 (BioGRID) [PMID 22586326]; SKP2 (BioGRID) [PMID 22464731]; SLC33A1 (IntAct/BioGRID) [PMID 26496610]; SLC51A (BioGRID) [PMID 26496610]; SLCO1A2 (BioGRID) [PMID 28514442, 33961781]; SLFN11 (BioGRID) [PMID 33536335]; SLK (BioGRID) [PMID 35831314]; SLX4 (BioGRID) [PMID 37071664]; SMARCAD1 (BioGRID) [PMID 21549307]; SMC1A (BioGRID) [PMID 18763866]; SMC5 (BioGRID) [PMID 26344197]; SMS (BioGRID) [PMID 35831314]; SNCA (BioGRID) [PMID 36634849]; SNW1 (IntAct/BioGRID) [PMID 20467437]; SNX1 (BioGRID) [PMID 35831314]; SPTA1 (BioGRID) [PMID 16889989]; SRSF3 (BioGRID) [PMID 35831314]; STAT3 (IntAct/BioGRID) [PMID 35140242]; STAT5A (BIND) [PMID 15735688]; STAU1 (BioGRID) [PMID 30948266]; STIP1 (BioGRID) [PMID 33239621]; SUB1 (BIND) [PMID 15893730]; SUMO2 (BioGRID) [PMID 19394292, 32786267].
RAD50 interacts with SYCE1 (BioGRID) [PMID 33961781]; SYNCRIP (IntAct) [PMID 20808282]; SYNE4 (BioGRID) [PMID 33961781]; TAF1 (BIND) [PMID 12808131, 15899964]; TATDN3 (BioGRID) [PMID 35271311]; TBCK (IntAct/BioGRID) [PMID 32707033]; TBP (BIND) [PMID 15893730]; TERF1 (BioGRID) [PMID 20811636]; TERF2 (IntAct/DIP/BioGRID/HPRD) [PMID 10888888, 15100233, 18212065, 19287395, 22939629]; TERF2IP (IntAct/DIP/BioGRID/HPRD) [PMID 10888888, 15100233, 15383534, 19287395, 22939629, 35831314]; TFAP4 (BioGRID) [PMID 19505873]; TIPARP (BioGRID) [PMID 35439318]; TIPRL (BioGRID) [PMID 35831314]; TLE1 (BioGRID) [PMID 35831314]; TLK2 (IntAct) [PMID 33323470]; TMEM132A (IntAct/BioGRID) [PMID 26496610]; TMPRSS11B (BioGRID) [PMID 34709727]; TMPRSS4 (BioGRID) [PMID 34709727]; TOP2B (BioGRID) [PMID 35831314]; TP53 (IntAct/BioGRID) [PMID 35140242]; TP53BP1 (IntAct/BioGRID) [PMID 17500065, 20010693, 29656893, 35831314]; TRAF3IP1 (IntAct) [PMID 31413325]; TRAIP (BioGRID) [PMID 27462463]; TRIM10 (BioGRID) [PMID 33961781]; TRIM16 (BioGRID) [PMID 35831314].
RAD50 interacts with TRIM28 (BioGRID) [PMID 29955894, 35831314]; TRIM29 (BioGRID) [PMID 26095369]; TRIM33 (BioGRID) [PMID 35831314, 36261009]; TRIM67 (BioGRID) [PMID 36215168]; TRIM72 (BioGRID) [PMID 33961781]; TRRAP (HPRD) [PMID 16260778]; TSN (BioGRID) [PMID 35831314]; UBE2O (BioGRID) [PMID 34921745]; UBQLN2 (BioGRID) [PMID 30442662]; UBXN6 (BioGRID) [PMID 33961781]; UCHL5 (BioGRID) [PMID 35831314]; USP11 (IntAct/BioGRID) [PMID 19615732]; USP4 (BioGRID) [PMID 26455393]; USP42 (IntAct/BioGRID) [PMID 19615732]; USP48 (BioGRID) [PMID 35831314]; USP53 (IntAct/BioGRID) [PMID 19615732]; USP7 (BioGRID) [PMID 30179224, 36243803]; VCP (BioGRID) [PMID 34038735]; VIRMA (BioGRID) [PMID 29507755]; VRK1 (BioGRID) [PMID 35271311]; WDHD1 (BioGRID) [PMID 27940557]; XRCC4 (BioGRID) [PMID 35831314]; XRCC5 (BioGRID) [PMID 35831314]; XRCC6 (BioGRID) [PMID 35831314]; YWHAB (BioGRID) [PMID 35831314].
RAD50 interacts with ZC3H7A (BioGRID) [PMID 33961781]; ZDHHC5 (IntAct) [PMID 31402609]; ZFAND2A (BioGRID) [PMID 33961781]; ZFAND2B (IntAct/BioGRID) [PMID 26186194, 28514442, 33961781]; ZMYM2 (BioGRID) [PMID 32891193]; ZNF263 (BioGRID) [PMID 32051553]; ZNF511 (IntAct/BioGRID) [PMID 26186194, 28514442]; ZNRD2 (BioGRID) [PMID 33961781]; ZRANB1 (BioGRID) [PMID 35944360]; ZUP1 (BioGRID) [PMID 29576527].
RAD50 is affected by double-stranded DNA (IntAct) [PMID 12949583, 14681455, 18522810, 22078559, 26512707, 28867292 and 2 more]; manganese(2+) (IntAct) [PMID 12949583, 14681455, 18522810, 22078559, 26512707, 28867292 and 2 more]; zinc(2+) (IntAct) [PMID 12949583, 14681455, 18522810, 22078559, 26512707, 28867292 and 2 more].
RAD50 is in a complex with ACD (CORUM) [PMID 15316005]; ACTB (CORUM) [PMID 15607978]; ATM (CORUM) [PMID 10783165, 12607005]; BACH1 (CORUM) [PMID 16391231]; BARD1 (CORUM) [PMID 16391231]; BLM (CORUM) [PMID 10783165, 17500065]; BRCA1 (CORUM) [PMID 10426999, 10783165, 11504724, 16391231]; FANCD2 (CORUM) [PMID 12607005]; HSPA4 (CORUM) [PMID 15607978]; LIG4 (CORUM) [PMID 11809878]; MDC1 (CORUM) [PMID 12607003, 12607005]; MLH1 (CORUM) [PMID 10783165]; MRE11 (IntAct/CORUM) [PMID 8756642, 9590181, 9651580, 9705271, 10346816, 10426999 and 25 more]; MSH2 (CORUM) [PMID 10783165]; MSH6 (CORUM) [PMID 10783165]; MYH10 (CORUM) [PMID 15607978]; NBN (IntAct/CORUM) [PMID 8756642, 9590181, 9705271, 10346816, 10426999, 10612394 and 20 more]; NCL (CORUM) [PMID 15607978]; NONO (CORUM) [PMID 15607978]; NPM1 (CORUM) [PMID 15607978]; PARP1 (CORUM) [PMID 15100233, 15607978]; PAXIP1 (CORUM) [PMID 17500065]; POT1 (CORUM) [PMID 15316005]; RBBP8 (CORUM) [PMID 16391231]; RFC1 (CORUM) [PMID 10783165].
RAD50 is in a complex with RFC2 (CORUM) [PMID 10783165]; RFC4 (CORUM) [PMID 10783165]; TERF1 (CORUM) [PMID 15316005]; TERF2 (CORUM) [PMID 10888888, 15100233, 15316005, 15383534]; TERF2IP (CORUM) [PMID 15100233, 15316005, 15383534]; TINF2 (CORUM) [PMID 15316005, 15383534]; TLE1 (CORUM) [PMID 15607978]; TOP2B (CORUM) [PMID 15607978]; TOPBP1 (CORUM) [PMID 16391231]; TP53BP1 (CORUM) [PMID 17500065]; TRRAP (CORUM) [PMID 16382133]; XRCC4 (CORUM) [PMID 11809878]; XRCC5 (CORUM) [PMID 11809878, 15100233, 15383534]; XRCC6 (CORUM) [PMID 11809878, 15100233, 15383534].